Organism: Mus musculus
Source: singleCellBase
Tissue: Intestine

Markers, PMID 32796823 (2):
Actg2 Cnn1

Cell type: Muscle cells, Intestine
Subtypes: Smooth muscle cells
Papers: Distinct fibroblast subsets regulate lacteal integrity through YAP/TAZ-induced VEGF-C in intestinal villi
